HMDB Metabolites of Enzymes
Organism: Homo sapiens
Source: Harmonizome
Biomolecular interactions between metabolites and proteins, such as processing enzymes, curated from literature

## 17a,21-Dihydroxy-5b-pregnane-3,11,20-trione
Genes: AKR1C4, AKR1D1

## Nandrolone
A 3-oxo Delta(4)-steroid that is estr-4-en-3-one substituted by a beta-hydroxy group at position 17. (Chemical Entities of Biological Interest Ontology, CHEBI_7466)
Genes: AR

## L-Pipecolic acid
The L-enantiomer of pipecolic acid. It is a metabolite of lysine. (Chemical Entities of Biological Interest Ontology, CHEBI_30913)
Genes: PIPOX

## Chenodeoxycholic acid glycine conjugate
Genes: BAAT, GLYAT, GLYATL1, GLYATL2, GLYATL3

## Pipecuronium
Genes: BCHE, CHRM2, CHRM3, CHRNA2

## 5'-Deoxyadenosine
A 5'-deoxyribonucleoside compound having adenosine as the nucleobase. (Chemical Entities of Biological Interest Ontology, CHEBI_17319)
Genes: LIAS

## 3a,7a-Dihydroxy-5b-24-oxocholestanoyl-CoA
Genes: ACAA1, HADHB, HSD17B4, SCP2

## Acebutolol
An ether that is the 2-acetyl-4-(butanoylamino)phenyl ether of the primary hydroxy group of 3-(propan-2-ylamino)propane-1,2-diol. (Chemical Entities of Biological Interest Ontology, CHEBI_2379)
Genes: ABCB1, ADRB1, ADRB2, CYP2D6, SLC22A1

## Quinapril
An isoquinoline that has formula C25H30N2O5. (Chemical Entities of Biological Interest Ontology, CHEBI_8713)
Genes: ACE, SLC15A1, SLC15A2

## Dihydrotestosterone
Genes: AKR1C4, AR, SRD5A1, SRD5A2, SRD5A3

## LysoPE(24:6(6Z,9Z,12Z,15Z,18Z,21Z)/0:0)
Genes: ENPP2

## Dacarbazine
A monocarboxylic acid amide that is 1H-imidazole-4-carboxamide which is substituted at position 5 by a 3,3-dimethyltriaz-1-en-1-yl group. It is used for the treatment of metastatic malignant melanoma, and in combination with other drugs for the treatment of Hodgkin's disease and soft-tissue sarcoma. (Chemical Entities of Biological Interest Ontology, CHEBI_4305)
Genes: CYP1A1, CYP1A2, CYP2E1, PGD, POLA2

## Metocurine Iodide
Genes: CHRNA2

## CDP-DG(18:1(9Z)/20:4(5Z,8Z,11Z,14Z))
Genes: CDIPT, CDS1, CDS2, PGS1

## Trandolapril
Genes: ACE, SLC15A1, SLC15A2

## Cevimeline
Genes: CHRM1, CHRM3, CYP2D6, CYP3A4, FMO1

## Beclometasone dipropionate
Genes: CYP3A5

## Orlistat
Genes: CYP3A4, FASN, LIPF, PLA2G4A, PNLIP

## Cefacetrile
Genes: SLC22A6

## Papaverine
A benzylisoquinoline alkaloid that is isoquinoline substituted by methoxy groups at positions 6 and 7 and a 3,4-dimethoxybenzyl group at position 1. It has been isolated from Papaver somniferum. (Chemical Entities of Biological Interest Ontology, CHEBI_28241)
Genes: PDE10A, PDE4B

## Ganglioside GA1 (d18:1/18:0)
Genes: GLB1, LCT, ST3GAL5

## Levosimendan
Genes: KCNJ11, KCNJ8, PDE3A, TNNC1

## 6-Carboxy-5,6,7,8-tetrahydropterin
Genes: PTS

## Etomidate
The ethyl ester of 1-[(1R)-1-phenylethyl]-1H-imidazole-5-carboxylic acid. It is an intravenous general anaesthetic with no analgesic activity. (Chemical Entities of Biological Interest Ontology, CHEBI_4910)
Genes: ADRA2B, CYP11B1, CYP11B2, CYP19A1, GABRA1

## Nalidixic Acid
A monocarboxylic acid comprising 1,8-naphthyridin-4-one substituted by carboxylic acid, ethyl and methyl groups at positions 3, 1, and 7, respectively. (Chemical Entities of Biological Interest Ontology, CHEBI_100147)
Genes: SLC22A6, TDO2

## Bethanidine
Genes: ADRA2A, ADRA2B, ADRA2C, KCNJ1

## Docosanoyl-CoA
An acyl-CoA(4-) obtained by deprotonation of the phosphate and diphosphate OH groups of behenoyl-CoA; major species at pH 7.3. (Chemical Entities of Biological Interest Ontology, CHEBI_65059)
Genes: ACOT6, ACOT8, CINP, HIRIP3, LOXL2

## Betaine
Genes: BHMT, BHMT2, CHDH, SLC6A12

## Coumarin
Genes: CYP2A13, CYP2A6

## Lofexidine
Genes: ADRA2A

